CLCN3
Homo sapiens, miEAA, NPInter mature

microRNAs (64):
hsa-miR-942-5p, hsa-miR-16-1-3p, hsa-miR-325, hsa-miR-376a-3p, hsa-miR-548b-3p, hsa-miR-487a-3p, hsa-miR-195-3p, hsa-miR-150-3p, hsa-miR-15a-3p, hsa-miR-1193, hsa-miR-218-2-3p, hsa-miR-1244, hsa-miR-507, hsa-miR-767-3p, hsa-miR-330-3p, hsa-miR-450b-3p, hsa-miR-214-3p, hsa-miR-153-3p, hsa-miR-4282, hsa-miR-448, hsa-miR-3129-5p, hsa-miR-183-3p, hsa-miR-376b-3p, hsa-miR-199b-3p, hsa-miR-578,
hsa-miR-545-3p, hsa-miR-761, hsa-miR-421, hsa-miR-15b-3p, hsa-miR-4328, hsa-miR-643, hsa-miR-33a-3p, hsa-miR-623, hsa-miR-4280, hsa-miR-2117, hsa-miR-581, hsa-miR-107, hsa-miR-3074-3p, hsa-miR-524-3p, hsa-miR-520d-3p, hsa-miR-6838-5p, hsa-miR-222-3p, hsa-miR-497-3p, hsa-miR-1272, hsa-miR-1263, hsa-miR-204-5p, hsa-miR-513b-5p, hsa-miR-1237-3p, hsa-miR-199a-3p, hsa-miR-103a-2-5p,
hsa-miR-154-3p, hsa-miR-569, hsa-miR-944, hsa-miR-33b-3p, hsa-miR-211-5p, hsa-miR-3121-3p, hsa-miR-1248, hsa-miR-424-3p, hsa-miR-922, hsa-miR-4310, hsa-miR-539-5p, hsa-miR-1245a, hsa-miR-557, hsa-miR-4287
